abnormal pancreatic islet morphology
Mus musculus, Mouse Genome Informatics, Mammalian Phenotype annotations of single-gene genotypes

any structural anomaly of the clusters of hormone-producing cells that are scattered throughout the pancreas

Identifier: MP:0005215
Synonyms: abnormal islands of Langerhans morphology; abnormal islet of Langerhans; abnormal islet of Langerhans morphology; islet cell abnormalities
Parent terms: is a abnormal endocrine pancreas morphology
Child terms with annotated genes: abnormal pancreatic alpha cell morphology (45); abnormal pancreatic beta cell morphology (110); abnormal pancreatic delta cell morphology (17); abnormal pancreatic islet number (29); abnormal pancreatic islet size (89); abnormal PP cell morphology (7); abnormal pancreatic epsilon cell morphology (6); disorganized pancreatic islets (14)

Genes whose perturbation gives this phenotype (56):
- a (nonagouti): A<y>/a PMID:5468422
- Afmid (arylformamidase): Afmid<tm1b(EUCOMM)Wtsi>/Afmid<tm1b(EUCOMM)Wtsi> PMID:26432886
- Aldh1b1 (aldehyde dehydrogenase 1 family, member B1): Aldh1b1<tm1.1(KOMP)Vlcg>/Aldh1b1<tm1.1(KOMP)Vlcg> PMID:26518685
- Aqp7 (aquaporin 7): Aqp7<tm1Chan>/Aqp7<tm1Chan> PMID:17576812
- Atf3 (activating transcription factor 3): Atf3<tm1Dron>/Atf3<tm1Dron> PMID:15199129
- Brd2 (bromodomain containing 2): Brd2<Gt(RRT234)Byg>/Brd2<+> PMID:19883376
- Cacna1d (calcium channel, voltage-dependent, L type, alpha 1D subunit): Cacna1d<tm1Hssh>/Cacna1d<tm1Hssh> PMID:11581302
- Cdk4 (cyclin dependent kinase 4): Cdk4<tm1Kiyo>/Cdk4<tm1Kiyo> PMID:10490638; Cdk4<tm1Bbd>/Cdk4<tm1Bbd> PMID:10319860
- Clock (clock circadian regulator): Clock<m1Jt>/Clock<m1Jt> PMID:20562852
- Csf2 (colony stimulating factor 2 (granulocyte-macrophage)): Csf2<tm1Mlg>/Csf2<tm1Mlg> PMID:17483299
- Cyb5r4 (cytochrome b5 reductase 4): Cyb5r4<tm1Hfb>/Cyb5r4<tm1Hfb> PMID:15247412
- Dhtkd1 (dehydrogenase E1 and transketolase domain containing 1): Dhtkd1<tm1Zgwg>/Dhtkd1<tm1Zgwg> PMID:29661920
- E2f1 (E2F transcription factor 1): E2f1<tm1Meg>/E2f1<tm1Meg> PMID:15470032; E2f1<tm1Njd>/E2f1<tm1Njd> PMID:15124020
- Ehd4 (EH-domain containing 4): Ehd4<tm1.1Haba>/Ehd4<tm1.1Haba> PMID:20213691
- Eif2ak3 (eukaryotic translation initiation factor 2 alpha kinase 3): Eif2ak3<tm1Dron>/Eif2ak3<tm1Dron> PMID:11430819
- Elovl6 (ELOVL fatty acid elongase 6): Elovl6<Gt(OST222498)Lex>/Elovl6<Gt(OST222498)Lex> PMID:17906635
- Fstl3 (follistatin-like 3): Fstl3<tm1Alsc>/Fstl3<tm1Alsc> PMID:17229845
- Gcgr (glucagon receptor): Gcgr<tm1Jcp>/Gcgr<tm1Jcp> PMID:21853126
- Gck (glucokinase): Gck<Gls006>/Gck<Gls006> PMID:22698525
- Glis3 (GLIS family zinc finger 3): Glis3<tm1Hiha>/Glis3<tm1Hiha> PMID:19481545
- Gpr39 (G protein-coupled receptor 39): Gpr39<tm1Dgen>/Gpr39<tm1Dgen> PMID:19213841
- Hhip (Hedgehog-interacting protein): Hhip<tm1Amc>/Hhip<tm1Amc> PMID:12917290
- Hipk3 (homeodomain interacting protein kinase 3): Hipk3<Gt(OST51087)Lex>/Hipk3<Gt(OST51087)Lex> PMID:22983607
- Hmga1 (high mobility group AT-hook 1): Hmga1<tm1Brun>/Hmga1<tm1Brun> PMID:15924147
- Hnf1a (HNF1 homeobox A): Hnf1a<tm1.1Ylee>/Hnf1a<tm1.1Ylee> PMID:9566924
- Hprt1 (hypoxanthine phosphoribosyltransferase 1): Hprt1<tm1(Ins2-HBEGF)Herr>/Y PMID:20364121
- Il3 (interleukin 3): Il3<tm1Glli>/Il3<tm1Glli> PMID:17483299
- Ins2 (insulin II): Ins2<Akita>/Ins2<+> PMID:35108512; Ins2<C95S>/Ins2<+> PMID:17303807; Ins2<Akita>/Ins2<+> PMID:23410753; 1 more
- Invs (inversin): Invs<inv>/Invs<inv> PMID:9771707
- Isl1 (ISL1 transcription factor, LIM/homeodomain): Isl1<tm1Tmj>/Isl1<tm1Tmj> PMID:9000074
- Lep (leptin): Lep<ob>/Lep<ob> PMID:12136396; Lep<ob>/Lep<ob> PMID:17465682; Lep<ob>/Lep<ob> PMID:16280642
- Lepr (leptin receptor): Lepr<db>/Lepr<db> PMID:15685168; Lepr<db-5J>/Lepr<db-5J> PMID:16123339
- Mafa (MAF bZIP transcription factor A): Mafa<tm1Staka>/Mafa<tm1Staka> PMID:15923615
- Mbd2 (methyl-CpG binding domain protein 2): Mbd2<tm1Bh>/Mbd2<tm1Bh> PMID:34420035
- Mir375 (microRNA 375): Mir375<tm1Stf>/Mir375<tm1Stf> PMID:19289822
- Mnx1 (motor neuron and pancreas homeobox 1): Mnx1<tm1Jhk>/Mnx1<tm1Jhk> PMID:10471502; Mnx1<tm1Tmj>/Mnx1<tm1Tmj> PMID:10471501
- Myrip (myosin VIIA and Rab interacting protein): Myrip<tm1Tiz>/Myrip<tm1Tiz> PMID:28673385
- Nkx2-2 (NK2 homeobox 2): Nkx2-2<tm1Jlr>/Nkx2-2<tm1Jlr> PMID:9584121
- Nnat (neuronatin): Nnat<tm1.2Geno>/Nnat<+> PMID:29864031
- Onecut1 (one cut domain, family member 1): Onecut1<tm1Flem>/Onecut1<tm1Flem> PMID:10825208
- Pax4 (paired box 4): Pax4<tm1Pgr>/Pax4<tm1Pgr> PMID:9163426
- Pbx1 (pre B cell leukemia homeobox 1): Pbx1<tm1Mlc>/Pbx1<+> PMID:11912494
- Pcsk1 (proprotein convertase subtilisin/kexin type 1): Pcsk1<em2Irli>/Pcsk1<em2Irli> PMID:35245347
- Pcsk2 (proprotein convertase subtilisin/kexin type 2): Pcsk2<tm1Dfs>/Pcsk2<tm1Dfs> PMID:9192619
- Pdx1 (pancreatic and duodenal homeobox 1): Pdx1<tm1Ted>/Pdx1<+> PMID:12697734; Pdx1<tm1Cvw>/Pdx1<tm1Cvw> PMID:8631275; Pdx1<tm2Cvw>/Pdx1<tm2Cvw> PMID:8631275
- Pitpna (phosphatidylinositol transfer protein, alpha): Pitpna<tm1Vab>/Pitpna<tm1Vab> PMID:12788952; Pitpna<Gt(OST1152)Lex>/Pitpna<Gt(OST1152)Lex> PMID:12788952
- Pparg (peroxisome proliferator activated receptor gamma): Pparg<tm2Avp>/Pparg<tm2Avp> PMID:17465682
- Prlr (prolactin receptor): Prlr<tm1Cnp>/Prlr<tm1Cnp> PMID:11897695
- Rps6 (ribosomal protein S6): Rps6<tm1Om>/Rps6<tm1Om> PMID:16166381
- Scg5 (secretogranin V): Scg5<tm1Led>/Scg5<tm1Led> PMID:10089884
- Sgms1 (sphingomyelin synthase 1): Sgms1<tm1Kenw>/Sgms1<tm1Kenw> PMID:21115496
- Slc2a2 (solute carrier family 2 (facilitated glucose transporter), member 2): Slc2a2<tm1Thor>/Slc2a2<tm1Thor> PMID:9354799
- Tgfbi (transforming growth factor, beta induced): Tgfbi<tm1Jwu>/Tgfbi<tm1Jwu> PMID:24728038
- Thra (thyroid hormone receptor alpha): Thra<tm1.1Fcas>/Thra<tm1.1Fcas> PMID:21914860
- Tlr3 (toll-like receptor 3): Tlr3<tm1Flv>/Tlr3<tm1Flv> PMID:19357791
- Unc13a (unc-13 homolog A): Unc13a<tm2Bros>/Unc13a<+> PMID:16644700; Unc13a<tm1Bros>/Unc13a<+> PMID:16644700

Further genes annotated to more specific terms (132):
- Abcc8 (ATP-binding cassette, sub-family C member 8)
- Adipor2 (adiponectin receptor 2)
- Agpat2 (1-acylglycerol-3-phosphate O-acyltransferase 2)
- Akap5 (A kinase anchor protein 5)
- Akt2 (Akt serine/threonine kinase 2)
- Alms1 (ALMS1, centrosome and basal body associated)
- Alx3 (aristaless-like homeobox 3)
- Anxa7 (annexin A7)
- Arfgef3 (ARFGEF family member 3)
- Arx (aristaless related homeobox)
- Atf4 (activating transcription factor 4)
- Atxn2 (ataxin 2)
- B2m (beta-2 microglobulin)
- Bad (BCL2-associated agonist of cell death)
- Betalinc1
- Bid (BH3 interacting domain death agonist)
- Bmal1 (basic helix-loop-helix ARNT like 1)
- Cacna1e (calcium channel, voltage-dependent, R type, alpha 1E subunit)
- Cadm1 (cell adhesion molecule 1)
- Ccdc80 (coiled-coil domain containing 80)
- Cckbr (cholecystokinin B receptor)
- Cd38 (CD38 antigen)
- Ces1d (carboxylesterase 1D)
- Col1a1 (collagen, type I, alpha 1)
- Col5a3 (collagen, type V, alpha 3)
- Cpe (carboxypeptidase E)
- Crebbp (CREB binding protein)
- Ctf1 (cardiotrophin 1)
- Cys1 (cystin 1)
- Dach1 (dachshund family transcription factor 1)
- Dnajb9 (DnaJ heat shock protein family (Hsp40) member B9)
- Dnajc3 (DnaJ heat shock protein family (Hsp40) member C3)
- Egfr (epidermal growth factor receptor)
- Ero1b (endoplasmic reticulum oxidoreductase 1 beta)
- Esr2 (estrogen receptor 2 (beta))
- Fah (fumarylacetoacetate hydrolase)
- Ffar4 (free fatty acid receptor 4)
- Fgf10 (fibroblast growth factor 10)
- G6pc3 (glucose 6 phosphatase, catalytic, 3)
- Gcg (glucagon)
- Gdf11 (growth differentiation factor 11)
- Ghr (growth hormone receptor)
- Gls2 (glutaminase 2 (liver, mitochondrial))
- Gm26330 (predicted gene, 26330)
- Gt(ROSA)26Sor (gene trap ROSA 26, Philippe Soriano)
- Hadh (hydroxyacyl-Coenzyme A dehydrogenase)
- Hnf1b (HNF1 homeobox B)
- Icos (inducible T cell co-stimulator)
- Il6 (interleukin 6)
- Ildr2 (immunoglobulin-like domain containing receptor 2)
- Ins1 (insulin I)
- Insl5 (insulin-like 5)
- Insm1 (insulinoma-associated 1)
- Insr (insulin receptor)
- Irs1 (insulin receptor substrate 1)
- Irs2 (insulin receptor substrate 2)
- Kcnh6 (potassium voltage-gated channel, subfamily H (eag-related), member 6)
- Kl (klotho)
- Kmt2b (lysine (K)-specific methyltransferase 2B)
- Lipe (lipase E, hormone sensitive type)
- Lztfl1 (leucine zipper transcription factor-like 1)
- Manf (mesencephalic astrocyte-derived neurotrophic factor)
- Men1 (multiple endocrine neoplasia 1)
- Mgmt (O-6-methylguanine-DNA methyltransferase)
- Mir184 (microRNA 184)
- Mmut (methylmalonyl-Coenzyme A mutase)
- Mpg (N-methylpurine-DNA glycosylase)
- Mpv17l (Mpv17 transgene, kidney disease mutant-like)
- Myd88 (myeloid differentiation primary response gene 88)
- Ncoa5 (nuclear receptor coactivator 5)
- Neurod1 (neurogenic differentiation 1)
- Neurog3 (neurogenin 3)
- Nkx6-1 (NK6 homeobox 1)
- Nmf15
- nmf356
- Oprm1 (opioid receptor, mu 1)
- Osmr (oncostatin M receptor)
- Parg (poly (ADP-ribose) glycohydrolase)
- Pax2 (paired box 2)
- Pax6 (paired box 6)
- Pdpk1 (3-phosphoinositide dependent protein kinase 1)
- Pgr (progesterone receptor)
- Pik3ca (phosphatidylinositol-4,5-bisphosphate 3-kinase catalytic subunit alpha)
- Pik3cb (phosphatidylinositol-4,5-bisphosphate 3-kinase catalytic subunit beta)
- Pik3r1 (phosphoinositide-3-kinase regulatory subunit 1)
- Pkd1 (polycystin 1, transient receptor potential channel interacting)
- Ppp2r2a (protein phosphatase 2, regulatory subunit B, alpha)
- Prf1 (perforin 1 (pore forming protein))
- Prkcd (protein kinase C, delta)
- Prss3b (serine protease 3B)
- Ptf1a (pancreas specific transcription factor, 1a)
- Ptpn1 (protein tyrosine phosphatase, non-receptor type 1)
- Pttg1 (pituitary tumor-transforming gene 1)
- Rapgef3 (Rap guanine nucleotide exchange factor (GEF) 3)
- Rasgrf1 (RAS protein-specific guanine nucleotide-releasing factor 1)
- Rbm4 (RNA binding motif protein 4)
- Rbm4b (RNA binding motif protein 4B)
- Rims2 (regulating synaptic membrane exocytosis 2)
- Ripply3 (ripply transcriptional repressor 3)
- Rps6kb1 (ribosomal protein S6 kinase B1)
- Rpsa (ribosomal protein SA)
- Sec23b (SEC23 homolog B, COPII coat complex component)
- Sec61a1 (SEC61 translocon subunit alpha 1)
- Sel1l (sel-1 suppressor of lin-12-like (C. elegans))
- Sertad1 (SERTA domain containing 1)
- Sgpp2 (sphingosine-1-phosphate phosphatase 2)
- Sh2b1 (SH2B adaptor protein 1)
- Sidt2 (SID1 transmembrane family, member 2)
- Slc2a4 (solute carrier family 2 (facilitated glucose transporter), member 4)
- Slc38a5 (solute carrier family 38, member 5)
- Slc8a1 (solute carrier family 8 (sodium/calcium exchanger), member 1)
- Socs7 (suppressor of cytokine signaling 7)
- Sox9 (SRY (sex determining region Y)-box 9)
- Spop (speckle-type BTB/POZ protein)
- Sstr5 (somatostatin receptor 5)
- Stat4 (signal transducer and activator of transcription 4)
- Sytl4 (synaptotagmin-like 4)
- Thbs1 (thrombospondin 1)
- Tk1 (thymidine kinase 1)
- Tle3 (transducin-like enhancer of split 3)
- Tlr2 (toll-like receptor 2)
- Tnk1 (tyrosine kinase, non-receptor, 1)
- Top3b (topoisomerase (DNA) III beta)
- Tsc22d3 (TSC22 domain family, member 3)
- Tub (TUB bipartite transcription factor)
- Uox (urate oxidase)
- Upk1a (uroplakin 1A)
- Vamp4 (vesicle-associated membrane protein 4)
- Vipr1 (vasoactive intestinal peptide receptor 1)
- Wdr13 (WD repeat domain 13)
- Wfs1 (wolframin ER transmembrane glycoprotein)
- Zfp800 (zinc finger protein 800)
